Globohexaosylceramide (Globo H)
Therapeutic Target Database, clinical trial target



Drugs by highest clinical status
Phase 1/2: OBI-999; OBI-888
